hsa-miR-10b
Homo sapiens, Harmonizome dataset TargetScan Predicted Conserved microRNA Targets

microRNA 10b. microRNAs (miRNAs) are short (20-24 nt) non-coding RNAs that are involved in post-transcriptional regulation of gene expression in multicellular organisms by affecting both the stability and translation of mRNAs. miRNAs are transcribed by RNA polymerase II as part of capped and polyadenylated primary transcripts (pri-miRNAs) that can be either protein-coding or non-coding. The primary transcript is cleaved by the Drosha ribonuclease III enzyme to produce an approximately 70-nt stem-loop precursor miRNA (pre-miRNA), which is further cleaved by the cytoplasmic Dicer ribonuclease to generate the mature miRNA and antisense miRNA star (miRNA*) products. The mature miRNA is incorporated into a RNA-induced silencing complex (RISC), which recognizes target mRNAs through imperfect base pairing with the miRNA and most commonly results in translational inhibition or destabilization of the target mRNA. The RefSeq represents the predicted microRNA stem-loop. [provided by RefSeq, Sep 2009] (NCBI Entrez Gene Database, 406903)

Link: http://www.targetscan.org/cgi-bin/targetscan/vert_70/targetscan.cgi?mirg=hsa-miR-10b
Set type: microRNA
Association: target gene-microRNA associations predicted using conserved miRNA seed sequences
Measurement: association by computational motif search

Genes (269):
EBF2, TMEM132B, HCN1, NCOR2, ELOVL2, BDNF, IGDCC4, TFAP2C, HOXA3, BCL2L11, CADM2, RNF186, FBXO28, TBX5, ANK1, RORA, ZNF367, MAP3K7, ONECUT2, ALPL, MDGA2, CRLF3, SOBP, FIGN, ARSJ,
KCTD16, GATA6, HOXB3, KLF11, ERI3, GRIK1, DAZAP1, MAP4K4, NPAS3, EPHA2, XRN1, SMAP1, GALNT1, PIK3CA, KLHL29, DCDC2B, TXLNB, CYTH1, PHF20L1, ZNF202, TIAM1, CAMK2B, SPAG9, SSX2IP, BAZ1B,
FNBP1L, CNOT6, TMEM167B, L3MBTL3, TMEM170B, E2F3, GTF2H1, MAPKBP1, ARK2C, MAPRE1, CEP85L, TMEM183BP, TGOLN2, ELAVL2, DOCK11, TENT4B, RAP2A, SHANK3, EPHA5, CELF2, CEP350, CSMD1, NONO, FLRT2, JARID2,
CNNM4, ALX3, SERF2, USP25, ANKFY1, SDC1, SLC30A4, CNN1, UBE2I, DVL3, TMOD1, ATCAY, H3-3B, CALCR, IGSF1, NEDD4, PRRT3, DORIP1, NR5A2, PPARA, CSRNP3, FXR2, NR4A3, FBXO30, HOXD10,
BCL6, BACH2, TENM2, TBC1D22B, ST8SIA1, TRIM2, USP12, NCOA6, WDR26, BRWD1, RTN4R, NR2C2, BCR, MSR1, BAZ2B, SLC41A2, RPRD1A, TMEM183A, NYAP1, CTNNBIP1, HOXA1, TRA2B, NKTR, CBX5, SIX4,
USB1, PDE4A, ANKH, IPO8, PEA15, ANXA7, TPM4, SNX4, RNF180, ZMYND11, GPCPD1, SLC23A3, LGALSL, PTP4A2, ARIH2, INHBB, CRK, DPF2, ADGRL1, TRIM66, ZFAND5, SERPINE1, NUP50, BBX, MCMBP,
KLC2, JCAD, MIEF1, CAMK2G, CLCN5, GATAD2A, TBL1X, E2F7, BICD2, HAS3, LRRFIP1, SCARB2, AGPAT3, GRIN3A, CASK, ANK3, SLC6A15, FBF1, SRSF1, LRRC8B, ACTG1, POLR2J3, KL, ZNF608, EPHA10,
MBLAC2, FAM76A, RASL10B, UBXN7, DIRAS2, AAK1, GOLGA3, LANCL1, KLHDC10, CHL1, STARD13, SMCR8, ST6GALNAC6, AP4E1, MOB3B, CREB1, MTF2, LHFPL4, RIMS2, GABRB2, ARHGEF12, EPHA8, INO80D, CELF6, CCDC71L,
KCTD17, RHOBTB2, SMURF1, NFAT5, MYT1L, ARRDC3, FRS2, ELAVL3, WWC2, RBMS3, TMEM121B, PDE7A, VASH1, INSYN2A, BCL2L2, WAPL, SMAD2, DLGAP2, KIAA1549, HDAC4, NACC1, ZDHHC21, CHST3, IFFO2, TET2,
ARNT, TNRC6B, SSPN, WNK3, LCOR, PISD, TMEM260, SFMBT2, MTF1, KCNA6, CDK6, PALM2AKAP2, NFIX, USP46, DHDDS, MTSS2, MTMR3, SLC25A1, FOSL2, ITGB8, PPARGC1B, BEND3, BRWD3, MLLT6, SPTY2D1,
STRN, ESRRG, NUFIP2, CTDSPL, BTRC, RLIM, MYCBP, MED1, PRTG, PURB, ANKRD12, SUSD6, MAP3K2, SHISA7, FLT1, NAV1, LIN28A, ZBTB43, NFASC
